Disease: Postaxial polydactyly type A
Species: Homo sapiens
Database: DisGeNET, curated associations
UMLS: C3887487
Class: Disease or Syndrome

Associated genes (6):
- GLI3 (GLI family zinc finger 3): score 0.62; CTD, GENOMICS_ENGLAND, ORPHANET; 2 papers
- CIBAR1 (CBY1 interacting BAR domain containing 1): score 0.51; CTD, ORPHANET; 1 papers
- KIAA0825 (KIAA0825): score 0.40; ORPHANET; 1 papers
- ZNF141 (zinc finger protein 141): score 0.31; ORPHANET; 2 papers
- CCND2 (cyclin D2): score 0.30; CTD; 1 papers
- IQCE (IQ motif containing E): score 0.30; ORPHANET; 2 papers
